Factor: Nfic (nuclear factor I/C)
Species: Mus musculus
Database: ChIP-Atlas target genes
Method: ChIP-seq peaks within 1 kb of the transcription start site, averaged over public experiments; at most 1,000 genes are listed

Genes ranked by mean peak score (777):
Asmt, Oasl1, Tor1aip2, Tor1aip1, Tsc22d4, Hjurp, A730008H23Rik, Aldh3b1, Pepf, Dok4, Cmpk2, Tef, Alas1, Aanat, N4bp2, Mrpl34, Abhd8, Hey1, Cldn12, Tigar, Bscl2, Gna14, Vmn2r4, Bltp1, Rapgef1,
Nrep, Dhrs13, Aacs, Nup210, Tnfsf15, Nfib, Mybpc2, Itm2b, Cblb, Fcho2, Snrnp35, Sfswap, Crebl2, Pgp, Cs, Rps29, Sspn, Zfp2, Tpm1, Hbegf, Eci2, Ccdc68, Cutc, Cox15, Ccdc38,
Amdhd1, Acat1, Lims1, Timcc, Il6, Tns3, Ngef, Neu2, Med31, 4930563E22Rik, Atf3, Lsm14b, Pwwp2a, Sdccag8, Cep170, Setd3, Pnrc1, Ccnk, Ccm2, Sod1, Nr4a2, Tra2b, Rorc, Rhbdl2, Vwa8,
Mecom, Amigo3, Dhrs7, Kank2, Pja2, Atxn7l1, Nfkbia, Cyp4f13, Ptprm, Slc29a1, Hey2, Slc48a1, Sardh, Gstm7, Cuzd1, Mthfd2l, Igsf5, Cep72, C9orf72, Ltbp3, Eogt, Yrdc, Cnksr1, 1110065P20Rik, Safb2,
Safb, Stk38l, Dglucy, Nphp3, Gda, Rela, Zfp768, Nr2c2, Erln, Perp, Nudcd1, Mesd, Khk, Eny2, Gatb, Cnot8, Cmtm1, Hint1, Cand1, Rab8a, Ncoa7, Col16a1, Taco1, Epg5, Pm20d2,
Epb41l1, Akirin1, Por, Agap1, Esyt2, Bcl2l13, Edn2, Skil, Efcab14, Cyb5b, Ccdc85c, Sly, Gramd1b, Gm20931, Slc26a6, Lrrc61, Nupr1, Zfp579, Srebf1, Atxn1, Vmp1, Trpm5, Ptrh2, Rsph1, Ppme1,
C2cd3, Pde4a, Chac2, Mrpl55, Atad2, Cnot6, Mettl14, Ypel5, Nup50, Tars3, Cfap97d1, Acadl, Ell3, Rdh14, Nedd4l, Jarid2, Fech, Cfap20, Wdsub1, Slc25a45, Prpf18, Bhlha15, Samtor, Sh3glb1, Lrrc26,
Eef2, Zfp592, Ube2j2, Inpp1, Ubash3b, Def8, Riok3, Pde12, Trp53inp1, Tuft1, Ipmk, Stag1, Pnkd, Map7, Adamtsl2, Zfp606, Slc22a1, Mcam, Dusp1, Lifr, Hmgxb3, Plek2, Cmya5, 9930012K11Rik, Usp36,
Tmtc4, Prkra, Nudt15, Msra, Laptm4a, Gm1604b, Psd4, Btrc, Mertk, Il15ra, Ddx24, Brf1, Itpk1, Slc7a4, Imp3, Cop1, Cmbl, Tusc1, Ssbp2, Dtx4, Ark2n, Vezt, Slc25a16, Fgd6, Nyx,
Fth1, Vim, Zfp933, Vps36, Mtrf1l, Grpel1, Cog3, Zfp810, Zer1, Kcnh2, Spred1, Kansl1, Selenbp1, Tfrc, Usp2, Clock, Gprin3, Anks4b, Sec61a2, Ptprg, Mtf2, Prss3b, Gstt3, Agl, Hectd2,
Mims2, Enpep, Slc38a10, Pparg, Prelid3b, Avpi1, Syde2, Slc44a3, Vwa2, Rbm15b, Atf7, Abcb4, Umod, Tmem176b, Tmem176a, Sec14l2, Gpr35, Atp8b1, Ube2i, Mvd, Gask1a, Clip2, Kansl1l, Flt3l, Elf3,
Sema3c, 9430015G10Rik, E2f2, Pik3c2g, Rwdd1, Pdss1, Tmem184a, Rock2, Cyb5a, Adprs, Prkacb, Lrrc8d, Anapc4, H3c6, Fitm2, Tspan3, D630039A03Rik, Slc38a3, Nrbp2, Sox7, Mapk14, Stum, Adsl, Foxp2, Kdm3b,
Gm5148, Eci1, Ppm1a, Pik3r3, Fbxl3, Sarnp, Ppp6r3, Ormdl2, Prss53, Kitl, Zfp830, Cct6b, Scyl3, Pmp22, Eva1c, Steap3, Prep, Cx3cl1, Isg20, Gstm1, Ap5b1, Arf6, Slirp, Nrp, Alkbh1,
Xpnpep1, Cep135, Utp3, Slc50a1, Nlrx1, Fbxo9, Cilk1, Sphk1, Zkscan17, Kdm1a, Kif1b, Fut1, Myrf, Alpk1, Slc39a14, Marchf7, Ift27, Glmp, Zfp120, Slc35h1, Lrpprc, Bkgd, Exosc8, Cela2a, Alg5,
Rbl2, Rassf4, Gins4, Fip1l1, Cyp8b1, Zcwpw2, S100a16, Iba57, Brwd1, Azi2, Parva, Ifi44l, Zbtb8os, Rbbp4, Lgals1, Ppa2, Dennd2b, Tmem39a, Nup107, Mif4gd, Upf1, Slc46a3, Stxbp6, Nr1h3, Cfi,
Mob1b, Cda, Resf1, Mob3a, Mob1a, Izumo4, Trmt13, Sgpp2, Pafah2, Six6, Nr0b2, Dgcr2, Denr, Rfesd, Nup153, Lsm1, Fn3krp, Bag4, Ttc21a, Tarbp1, Gorasp1, Nr4a3, Ldha, Hdac11, Gstm6,
Obi1, Bend3, Anapc15, Sult1c2, Slc35b1, Nipsnap2, Shisa2, Mfsd2b, Ap1ar, Anxa4, Gnmt, Cldn8, Wnt7a, P4ha2, Atmin, Zfp395, Mtus1, Brd10, Zbtb2, Vps28, Slc38a7, Sdhaf3, Rnase10, Mcm7, Cnnm3,
Ap4m1, Sumo2, Rsrc1, Nqo2, Faap100, Pde8a, Myo15b, B230307C23Rik, Adss, Ptgr3, Tshz1, Gga1, Ascc3, U2surp, Tcp11l2, Gpatch4, Dgke, Ct55, Bloc1s1, Prr15l, Plcd1, F8a, Nol11, Lcn12, Gramd4,
Ubxn8, Trim16, Tmub2, Srd5a3, Pithd1, Mlph, Erp27, 1600014C23Rik, Mtss1, Kmt5a, Gk5, Chordc1, Xpo7, Ptbp1, Lrrc59, Tm9sf4, Snx33, Lmna, Elmo2, Cdk5rap3, Cdc34, Tarbp2, Stat5b, Slc17a4, Nacc2,
Idh2, Alg14, Ip6k2, Asns, Arhgap12, Mpc1, Med4, Mlycd, Hgfac, Zfp846, Pcdhgc3, Nipal3, Naaladl2, Lmcd1, Kmt2a, Dcakd, Cflar, Spr, Myrip, Mak16, Elac1, Cd2ap, Tssk6, Ndufa13, Gsdmd,
Ero1b, Hapstr1, Zbtb7b, Plekha7, Kirrel2, Furin, Coa8, Bag5, Agps, Shld2, Sfxn3, Glud1, Smarcd2, Pole3, Gabarap, Amd2, Amd1, 4933430I17Rik, Tent4b, Pold2, Cdk12, Zc3h6, Slc37a1, Commd1, Acy1,
Usp18, Ubtf, Rsrc2, Kntc1, Klf3, Fam227b, Dtwd1, Btg1, Sephs1, Map3k5, Bms1, Bhlhe40, Zswim7, Ubtd1, Ttc19, Prim2, Pomgnt2, Mms19, Lemd2, Endod1, Rev3l, Pag1, Kcna7, Creb5, Rassf6,
Mfsd8, Jade1, Dyrk1a, Dlgap4, Rnf14, Pipox, Il33, Hadh, Akt1, Zfp644, Zcchc2, Tcerg1, Setd4, Nudt9, AI661453, Cimip3, Ubr2, Sft2d2, Pdk2, Chdh, Ankhd1, Akr1c13, Prpf3, Pnliprp2, Ogfod2,
Mpzl2, Tssc4, Ppara, Acsm5, P3h2, Elmod2, Atg14, Adprh, Xpo6, Cox5a, Atxn7l3, Acsl1, Abr, Tgfa, Spata20, Slc1a5, Trappc8, Mtmr9, Ctrb1, Clec2d, Acad12, Tnfsf13, Tnfaip3, Tcte2, Mpped2,
Arhgap18, Afdn, Sp4, Macrod1, Fam120a, Dio1, Ddost, Dab2ip, Arl8b, Wdr82, Phf20l1, Opn3, Ndufb3, Mpv17, Gm33887, Hycc2, Dck, Aqp8, Rnase4, Max, Cdkl2, Ang, Stard4, Prkaa1, Plekhm1,
Pgap1, Kxd1, Trpm3, Fam32a, Tdrd3, Snx7, Pink1, Mycbp2, Card19, Tox3, Sh3bgr, Pds5a, Atp1a1, Zfp689, Rcbtb2, Atp6v1c1, Tmtc2, Sema6a, Rps21, Mrps31, Icam4, Hbp1, Arl8a, Swap70, Slc35b4,
Gdi2, Slc33a1, Lipe, Golph3l, Gchfr, Arsg, Abhd2, Noxo1, Gfer, Tspan1, Top1mt, Tnk1, Smad3, Pcgf5, Gapdh, Dsel, Bptf, Zfp180, Spty2d1, Spast, Nfix, Hspb1, H4c11, Dstn, Socs3,
Rab3d, Prkag2, Pigo, Klhl8, Hes6, Dtnb, Tmem123, Rpl7a, Rccd1, Nab1, Med22, Magix, Eva1b, Cyp4f40, Ubqln4, Sf3b2, Rnf39, Pcbp1, Lamtor2, Ilkap, Acvr1b, Mt1, Mrpl23, Galt, Atxn1l,
Rab2a, Phf1, Il17rc, Gatad2a, Cyp1b1, Arhgef19, Rnf135, Oma1, Mettl23, Il15, Abhd18, Prrc2c, Ndufa6, Mob4, Mcidas, Hpn, Pcdh10, Rsad1, Naa80, Mtg1, Hyal3, Clic4, Ammecr1l, Stom, Scaf11,
Kazald1, Gm10033, Clk4, BC049762, Zmynd8, Sh3tc1, Hamp2, Acadm, Zbtb40, Slx1b, Sh2d4a, Dux, Cavin1, Bola2, Atp1b3, Hacl2, Gtf3c2, Kat6a, Gper1, Gale, Elp5, Ctdnep1, Tpp2, Cklf, Echdc3,
Tbl2, Sbk1, Nectin1, Vps13b, Slc25a15, Rc3h1, Metrnl, Sertad3, Tbcb, Polr2i, Ubc, Arl4a, Dlc1, Stxbp3, Pkn2, Akt2, Srr, Smg6, Fam90a1b, Cops4, Apoo, Limk2, Mthfr, Clcn6, Chfr,
Ca9, Igfbp5
